Organism: Drosophila melanogaster
Source: FlyEnrichr library GO Biological Process GeneRIF
Set type: genes linked to the term through PubMed papers that mention both

Genes (11):
- asp (abnormal spindle)
- Brca2 (BRCA2, DNA repair associated)
- cal1 (chromosome alignment defect 1)
- Cenp-C (Centromeric protein-C)
- cnn (centrosomin)
- CycA (Cyclin A)
- klar (klarsicht)
- koi (klaroid)
- mud (mushroom body defect)
- pds5 (precocious dissociation of sisters 5)
- Plp (Pericentrin-like protein)

Set: nuclear chromosome segregation (GO:0098813)
